Organism: Homo sapiens
Source: DoRothEA, low-confidence levels D and E
Confidence scale: A (highest, curated) to E (lowest, predicted from motifs or co-expression)

Confidence E, positive mode of regulation (287):
ABCB9, ABHD14A, ACBD4, ACBD6, ACSF3, AGBL5, ALDH16A1, ALKBH3, ALKBH4, AMBRA1, ANAPC2, ANKMY1, ANKRD16, APOBEC3F, ARFGAP2, ARHGAP1, ARIH2OS, ASB13, ASMTL, ATF6B, ATP9B, BAHCC1, BBS4, BBS5, BET1L,
BORCS8, BRAT1, BRD9, BRF1, BRF2, C16orf86, C19orf47, C1orf35, C2orf81, C6orf136, CACTIN, CCDC97, CDAN1, CDPF1, CEP72, CEP89, CHST14, CIRBP, CLBA1, CMTR1, COG1, COMMD4, COQ6, COQ8B, CRTC2,
CTDSP1, CYB5D2, DCAF15, DCAKD, DCP1B, DELE1, DEPDC5, DET1, DGCR2, DHX30, DHX35, DMAP1, DVL2, E4F1, EHMT2, EIF4ENIF1, ELP6, EPC1, ERCC3, ERMARD, ETAA1, EXOC3, EXOSC10, FAAP100, FAM117A,
FBXL12, FCSK, FHIP1B, FLYWCH1, FRS3, FZR1, GIGYF1, GLT8D1, GPATCH1, GPS1, GTF2IRD2, GTF2IRD2B, GUSB, HOXC6, HSD11B1L, IFFO1, IFT52, IGFALS, INTS14, ITFG2, IVD, KDM8, KIAA0753, KIAA1614, KIF22,
KLHL22, L3MBTL2, LAS1L, LDB1, LLGL1, LMF1, LMF2, LRIG2, LRRC41, LTBP3, LZTR1, MAGEF1, MAML1, MAN1B1, MAP2K7, MAP3K12, MAU2, MBD6, MCRS1, MDC1, MECR, MED12, MED22, MED29, MKS1,
MOK, MORN1, MRI1, MS4A4E, MTA3, MTG2, MTHFSD, MTMR14, NAA40, NAGLU, NDUFV1, NELFA, NEURL4, NISCH, NOL9, NRDE2, NRF1, NSUN5, NUMA1, OGFOD3, OSBPL5, OSGEP, PARP16, PATZ1, PCIF1,
PEX14, PHF12, PI4KB, PIDD1, PIGO, PIH1D1, PLEKHG4, POC5, POLA2, POLL, POLM, PPIL2, PPOX, PPP2R5D, PRMT7, PRPF31, PRR12, PRRT3, PTBP1, PTPRA, RABEP2, RABL2A, RAD51D, RANBP3, RHOT2,
RNF121, RPAP1, RUSF1, RXRB, SCYL3, SECISBP2, SETD1B, SETDB1, SH2B1, SIRT3, SIX5, SLC35E3, SPG7, SPNS1, SPPL2B, SPPL3, SSH3, STRIP1, SUGP1, SWSAP1, TAB1, TARS2, TBP, TCTN2, TECPR2,
TELO2, THAP7, THRA, TJAP1, TK2, TMEM134, TMEM39B, TMEM9, TMUB2, TNRC18, TPCN2, TRIM65, TRIP6, TRMT10B, TRMT2A, TSC2, TSNARE1, TSSK6, TTC31, TTC34, TUBGCP2, TUBGCP3, TUBGCP5, TXNRD2, UBE2I,
UBOX5, UNK, UNKL, UROD, USP19, USP20, VPS11, VPS33B, VPS39, WDR24, WDR25, WDR81, WWP2, XAB2, XRCC1, ZC3H10, ZC3H4, ZDHHC1, ZDHHC24, ZFP41, ZFYVE1, ZKSCAN4, ZNF133, ZNF142, ZNF174,
ZNF19, ZNF212, ZNF251, ZNF276, ZNF282, ZNF302, ZNF319, ZNF324B, ZNF335, ZNF33A, ZNF346, ZNF362, ZNF414, ZNF446, ZNF512B, ZNF517, ZNF526, ZNF554, ZNF580, ZNF599, ZNF646, ZNF652, ZNF662, ZNF665, ZNF687,
ZNF7, ZNF70, ZNF707, ZNF740, ZNF747, ZNF76, ZNF777, ZNF784, ZNF853, ZNF865, ZSCAN12, ZSCAN25

Transcription factor: ZNF500 (zinc finger protein 500)
